Organism: Mus musculus
Source: Alliance of Genome Resources disease annotations
Evidence codes: IEA electronic annotation

Associated genes (2):
- Chchd10 (coiled-coil-helix-coiled-coil-helix domain containing 10): implicated via orthology, IEA based on Chchd2 (Dme)
- Chchd2 (coiled-coil-helix-coiled-coil-helix domain containing 2): implicated via orthology, IEA based on CHCHD2 (Hsa), Chchd2 (Dme)

Disease: Parkinson's disease 22
A late onset Parkinson's disease that has material basis in autosomal dominant inheritance of heterozygous mutation in the CHCHD2 gene, which encodes coiled-coil-helix-coiled-coil-helix domain containing protein 2, on chromosome 7p11.2.
Identifier: DOID:0080504
Synonyms: autosomal dominant Parkinson's disease 22; CHCHD2-RELATED CONDITION; PARK22; Parkinson disease 22, autosomal dominant
Parent terms: is a autosomal dominant disease; is a late onset Parkinson's disease
